# pitpnm3

Organism: Homo sapiens
Source: Harmonizome dataset GeneRIF Biological Term Annotations
Set type: biological term
Association: gene-biological term associations from literature-supported statements describing functions of genes
Measurement: association by literature curation

PITPNM family member 3. This gene encodes a member of a family of membrane-associated phosphatidylinositol transfer domain-containing proteins. The calcium-binding protein has phosphatidylinositol (PI) transfer activity and interacts with the protein tyrosine kinase PTK2B (also known as PYK2). The protein is homologous to a Drosophila protein that is implicated in the visual transduction pathway in flies. Mutations in this gene result in autosomal dominant cone dystrophy. Multiple transcript variants encoding different isoforms have been found for this gene.[provided by RefSeq, Sep 2009] (NCBI Entrez Gene Database, 83394)

Genes (2):
- PITPNM3 (PITPNM family member 3)
- CCL18 (C-C motif chemokine ligand 18)
